Carney-Stratakis syndrome
Homo sapiens, Alliance of Genome Resources disease annotations

A syndrome that is characterized by the presence of multicentric paragangliomas and multifocal gastrointestinal stromal sarcoma tumors.

Identifier: DOID:0080533
Synonyms: Carney dyad; gist-paraganglioma dyad; paraganglioma and gastric stromal sarcoma; paraganglioma and gastric stromal sarcoma syndrome; paraganglioma and gastrointestinal stromal tumor
Parent terms: is a autosomal dominant disease; is a paraganglioma; is a syndrome; is a gastrointestinal stromal tumor
Evidence codes: IAGP association of genotype and phenotype

Associated genes (3):
- SDHD (succinate dehydrogenase complex subunit D): implicated, IAGP
- SDHB (succinate dehydrogenase complex iron sulfur subunit B): implicated, IAGP
- SDHC (succinate dehydrogenase complex subunit C): implicated, IAGP
